Organism: Rattus norvegicus
Source: Rat Genome Database disease ontology annotations
Evidence codes: ISO sequence orthology

Genes annotated directly (1):
- Sel1l (SEL1L adaptor subunit of SYVN1 ubiquitin ligase): ISO from ClinVar; ISO from OMIM

Disease: neurodevelopmental disorder with hypotonia, poor growth, dysmorphic facies, and agammaglobulinemia
A syndrome characterized by early infantile onset of hypotonia, feeding difficulties, poor overall growth, dysmorphic facies, profound developmental delay, and recurrent upper and lower respiratory infections associated with agammaglobulinemia that has material basis in homozygous mutation in the SEL1L gene on chromosome 14q31.
Identifier: DOID:0070812
Synonyms: NEDHGFA
Parent terms: is a autosomal recessive disease; is a agammaglobulinemia; is a Facies; is a Neurodevelopmental Disorders; is a Muscle Hypotonia
